Regulator: Nfxl1 (nuclear transcription factor, X-box binding-like 1)
Species: Mus musculus
Database: RegNetwork

Targets (1):
Nipal1
